prothoracicotrophic hormone activity
Drosophila melanogaster, Gene Ontology annotations

The action characteristic of prothoracicotrophic hormone, a peptide hormone that is secreted by the brain and, upon receptor binding, acts on the prothoracic gland to stimulate the release of ecdysone in insects.

Identifier: GO:0018445
Parent terms: is a neuropeptide hormone activity
Aspect: molecular function
Evidence codes: IBA biological aspect of ancestor; IDA direct assay

Genes annotated directly (1):
- Ptth (Prothoracicotropic hormone): enables, IDA PMID:9037018; IBA
